GATA6 (GATA binding protein 6)
Homo sapiens, ChEA3 tissue library, endocrine glands

Content: genes co-expressed with the factor in samples of this tissue

Co-expressed genes (300):
GASK1B, AOX1, BABAM2, AVPR1A, APOE, C2CD2, C7, MAP3K5, MYO7A, CYB561A3, COBLL1, SLC16A9, MINAR1, PDGFD, FOSL2, VTN, TBC1D4, DDR2, ASTN1, RAPGEF4, NDRG4, HS6ST1, LAMC3, RDX, FAM43B,
COQ8A, NXPH1, TNXA, SSTR5, DNAI3, WNK3, C4B, DDI1, STAB1, ALAS1, SH3RF3, PRKCA, TGFBR3, CYP17A1, SEMA6A, SLC40A1, ATRNL1, CBLN4, MBNL3, RUNDC3B, RP11-509P12.1, MTRNR2L12, PDZRN3, C3, SERPINA5,
PHACTR2, KCNK2, SHISA8, KCNJ5, ZNF275, STEAP4, SCD5, DHCR24, PLD1, ADAMTSL2, NR5A1, KLF14, HGF, FBXL7, EPHX1, SREBF1, STAT5A, GNS, SLC35F5, RORA, CYP11B1, IGSF11, GPC1, DNER, KCNK3,
ABCA8, KLHL4, NRCAM, RBM22P3, FAM222A, KNDC1, RNF144A, PPP1R3G, CPEB4, TSHZ2, SH3PXD2B, CD14, GTF3AP2, EDNRB, KCNA4, CYP21A2, DDB1, TBX3, MTRNR2L8, AGFG2, RGN, PGM5, HTR2B, RP11-160H12.3, CDKN1C,
NADK, AOC3, FBLN5, SPON2, CSDC2, RP11-712L6.8, ITGA1, ALDH2, SLC23A2, CILK1, SLITRK4, VEPH1, ALDH7A1P2, MAP3K15, EMILIN1, ASB13, CCN3, MCF2L2, ABCA1, KRT8P44, LY6D, INSR, CDCA4P4, NFASC, ATP2B3,
LONP1, MRPS36P4, SEPTIN4, FADS2, KCTD3, ERN1, ST3GAL4, NEURL1B, NPTX2, SLC37A2, RNF150, SOAT1, SERINC5, PLTP, RAB31, RNFT1P2, ABCD1, ALKAL2, CYB5B, HSPG2, RP11-502M1.1, PLBD2, SHC3, SLC47A1, ATP5PBP1,
AS3MT, RP11-674I16.2, ITGA8, IQSEC1, SDC3, NTSR2, MTRNR2L1, TRIM24, C6orf120, HSPA8P14, RHOB, SLCO2B1, C11orf96, BMPR2, PLXNB3, NLK, PLEKHA5, RPL38P3, AC104651.3, DUSP16, EPHX2, ZNF444P1, GPAM, CCN4, NUDT4,
PDGFRA, CCDC69, ZFHX4, MAN1A1, PAPSS2, ALDH1L1, TPD52L1, ANKS1A, MERTK, H6PD, VSIG4, PEBP1, FBXO21, RP11-57K17.1, GS1-115G20.2, ZIM2, ABCB1, RWDD4, BST2, BBLN, AKR1B1, GAREM1, SLC12A1, TCAF1, RIMS2,
MOXD1, STAR, DPYSL2, MINPP1, TM7SF2, CHST6, KCNN2, ASB4, TMOD1, VEGFD, PEG3, IDH1, C1RL, PPM1E, RP11-346E8.1, COX6CP18, RP11-98H4.4, HEPH, TLR4, ABHD2, ACACA, RP11-30P21.2, GRAMD1B, ROBO1, KCNQ1,
MYZAP, ADGRV1, CYP21A1P, PCDH15, ADRA2B, ZEB2, CSF1R, CTSD, RGS7BP, REPS2, GOLM1, TMEM150C, AGTR1, ABCC3, PEG10, IREB2, FERMT1, RP5-1163L11.2, RP4-714D9.4, ACAT1, SIMC1, AKAP7, PTGFRN, CEP85L, NKAIN3,
LDLR, ALAD, RP11-575G13.3, TNXB, SYBU, CALN1, SLC46A1, CAMK1, TCAF1P1, GALM, RERG, MED12, FDXR, FHL5, TRIB2, AP2A1, NEK7, ADAMTS2, C1R, PHYHIPL, LMBR1, ATP10A, SIGLEC8, FREM1, RP11-312A15.1,
PTPRH, USP35, SLC16A10, RPL21P47, CYP27A1, PDE8A, SNAP47, CD163, VAT1L, QPRT, RP11-420B22.2, RASSF3, PIK3R2, NECAB3, WNT11, PHLPP1, ITIH4, EPS15, PLXDC2, CRISPLD2, DGKG, DGAT1, MTAPP2, P2RY12, CSNK1G2P1
